Organism: Homo sapiens
Source: ChEA3 tissue library, lung
Content: genes co-expressed with the factor in samples of this tissue

Co-expressed genes (300):
ZC3H11A, UHMK1, CEP350, EDEM3, MED13, ARHGAP12, PDS5A, CHML, ARFGEF2, SUCO, RAB3GAP2, UBR3, CAMSAP2, LTN1, RLIM, ZBED6, ZNF678, RBAK, CD2AP, MIB1, SELENOI, NUFIP2, CDC42BPA, TRIP12, ELK4,
RBM27, STRN, TBL1XR1, ANKIB1, RANBP2, RB1CC1, SP3, TARBP1, SLK, USP24, KLHDC10, CANX, VPS54, GOLGB1, AFF4, KIF5B, IDE, CD46, NF1, MIA3, MTX3, PHF3, LMBRD2, CTPS2, XPR1,
ASH1L, PRKCI, CCDC6, RIF1, KDM5B, TPR, SP1, NSD1, ZMYM4, CLTC, LPGAT1, USP34, DMXL1, MFN1, ETAA1, CPNE3, NBEAL1, MTR, ABCD3, GFPT1, TOP2B, IBTK, ECPAS, ARFGEF1, PRRC1,
PRR14L, ZFP62, ERBIN, PIK3C2A, ICE1, PUM2, FAM20B, FAM199X, RPS6KC1, RNF169, NUP133, LRBA, CRYBG3, EPRS1, GOLGA4, USP9X, TRIP11, ITGAV, PLEKHA8, WDR26, TASOR2, ARL5A, PSD3, MAP3K2, AKAP11,
CNOT1, NRSN1, CASK, EIF2S3, U2SURP, TOMM20, ANKRD50, ZNF770, UGGT1, COG2, LANCL1, TTC3, FNBP1L, GTF2I, BLTP1, SLC7A2, FEM1B, ZMYM2, RNF217, EXOC8, CDK13, CLOCK, SNX13, RYK, PATJ,
CFAP97, SPAST, ZBTB33, AHCTF1, TM9SF3, NCKAP1, SMAD5, ARHGAP5, MED14, WDFY3, PTBP3, ZNF460, IARS2, PANK3, GLCE, MTRNR2L11, DESI2, ZNF510, TRAPPC11, RBM12B, DICER1, LMAN1, HEATR1, KCTD3, UFL1,
NCOA2, SEL1L3, PLLP, BRWD1, FNDC3B, POGK, SLC44A5, SCAF8, CEP290, ENAH, CASD1, TMTC3, UTP25, ATP1B1, FGD6, PIKFYVE, DNAJC13, BPTF, EIF4B, AP1G1, PRKD3, CP, SMARCAD1, IDH1, SETX,
WASHC4, TCF20, STT3B, ELMOD2, ENTPD7, XPO1, FAM120A, DSG2, PPP4R2, PSME4, CHD9, UBE3A, MTRNR2L1, RP11-568G11.4, MED13L, ARHGAP42, SOS1, PIK3CA, TMEM181, XIAP, SCYL2, MANEA, TRIM2, ZDHHC21, BIRC6,
ESYT2, ZFYVE16, SLC30A9, PDIK1L, SMC5, UBR5, YES1, PKN2, TASOR, ATP11B, FAT1, ACOX1, TMED7, RBM12, USO1, TRUB1, BRWD3, ANKRD17, IPO7, APPL1, HS2ST1, CDK12, DOCK1, ATRX, DPY19L1,
RAD50, SLC44A1, TNKS2, HECTD1, CAST, CPD, MIER3, NET1, EFR3A, CHD6, CILK1, TOMM70, AFTPH, KPNA4, ROCK2, MGA, PCM1, ZZZ3, ZNF254, ZHX1, RAPH1, SLC35F5, DDX6, TMEM131, RALGAPB,
PPP4R3B, BLTP2, ARHGEF12, DENND1B, AKAP9, ZBTB44, ABCB10, PRKAA2, SPAG9, SETD7, BTAF1, KMT2C, DIP2B, LGR4, ATRN, LRP6, SETD2, OSBPL8, PURB, ACBD3, NIPBL, MED23, EPC2, MON2, ZNF146,
MPZL1, CLDN12, CCDC186, TMEM87B, CPS1, CAPRIN1, UBR1, DOP1A, JADE3, CUL4B, CPLANE1, TMED2, DHX32, CUL5, CHD8, PLCG2, NDUFS1, BDP1, SLC30A1, LPP, SF3B1, KLHL12, FUBP1, CMTR2, NRIP1

Transcription factor: ZBTB41 (zinc finger and BTB domain containing 41)
